# plus-end-directed vesicle transport along microtubule

Organism: Mus musculus
Source: Gene Ontology annotations
Aspect: biological process
Evidence codes: IBA biological aspect of ancestor; IDA direct assay; IEA electronic annotation; IMP mutant phenotype; ISO sequence orthology; ISS sequence or structural similarity

The directed movement of a vesicle towards the plus end of a microtubule, mediated by motor proteins. This process begins with the attachment of a vesicle to a microtubule, and ends when the vesicle reaches its final destination.

Genes annotated directly (3):
- Fyco1 (FYVE and coiled-coil domain containing 1): involved in, ISS; IBA; IEA; ISO
- Kif13a (kinesin family member 13A): involved in, IDA PMID:11106728
- Kif5b (kinesin family member 5B): acts upstream of or within, IMP (occurs in liver) PMID:17360972

Identifier: GO:0072383
Synonyms: microtubule plus-end-directed vesicle localization
Parent terms: is a vesicle transport along microtubule; is a plus-end-directed organelle transport along microtubule
